microRNA: gga-miR-124c-3p
Species: Gallus gallus
Database: miRDB v6.0
Method: targets predicted by MirTarget, scored from 50 to 100; a score above 80 is most likely real

Predicted targets, score 80 to 90 (23):
- KLHL21 (kelch like family member 21)
- PODXL2 (podocalyxin like 2)
- SEPTIN11 (septin 11)
- LOC771545 (tyrosine-protein phosphatase non-receptor type substrate 1-like)
- MTX2 (metaxin 2)
- CFAP43 (cilia and flagella associated protein 43)
- FBXO28 (F-box protein 28)
- UHRF1BP1L (UHRF1 binding protein 1 like)
- ADGRF4 (adhesion G protein-coupled receptor F4)
- KIAA0825 (KIAA0825)
- RBM25 (RNA binding motif protein 25)
- ALS2L (ALS2 C-terminal like)
- GJC2 (gap junction protein gamma 2)
- KDM4A (lysine demethylase 4A)
- DCT (dopachrome tautomerase)
- SEC63 (SEC63 homolog, protein translocation regulator)
- PATZ1 (POZ/BTB and AT hook containing zinc finger 1)
- FTO (FTO, alpha-ketoglutarate dependent dioxygenase)
- CDCA2 (cell division cycle associated 2)
- DIPK2B (divergent protein kinase domain 2B)
- TYR (tyrosinase)
- C9orf85 (chromosome 9 open reading frame 85)
- ANKIB1 (ankyrin repeat and IBR domain containing 1)

Predicted targets, score 90 to 100 (8):
SLC9A2, LECT1, ITGB6, PEX14, ZNF654, USP3, PAPSS2, CNOT9

Transcript models since retired from RefSeq, score 80 or more (13):
- XM_015278953
- XM_015284603
- XM_015297817
- XM_004941992
- XM_015288716
- XM_015292642
- XM_015294452
- XM_015288715
- XM_015284730
- XM_015297325
- XM_015278703
- XM_001233571
- XM_015283577
